# bronchial disease

Organism: Homo sapiens
Source: DISEASES (Jensen lab), knowledge channel; confidence from 1 to 5

A lower respiratory tract disease that affects the airways leading into the lungs, which is caused due to inflammation of the bronchi and bronchioles, infection, or blockage.

Genes annotated directly (2):
- SAA2 (serum amyloid A2): confidence 4, AmyCo
- SAA1 (serum amyloid A1): confidence 4, AmyCo

Genes annotated directly: confidence 4, UniProtKB-KW (12):
IRAK3, NPSR1, ADAM33, TBX21, CHI3L1, CDHR3, ORMDL3, PLA2G7, DPP10, PTGDR, DENND1B, MUC7

Identifier: DOID:1176
Synonyms: bronchial diseases
Parent terms: is a lower respiratory tract disease
Child terms with annotated genes: asthma (12); bronchiectasis (2)
